Organism: Homo sapiens
Source: Enrichr library lncHUB lncRNA Co-Expression
Set type: genes whose expression correlates most with the named gene across public RNA-seq samples
Resource: https://amp.pharm.mssm.edu/lnchub/

Genes (100):
APOB UGT2B4 ADH1A OTC CPB2 ITIH3 SEPSECS PROC UGT2B15 HAO1 F11 APOH AADAC SERPINC1 CFHR1 SERPINA10 SLC22A25 MTARC2 PLA2G12B CYP3A5 G6PC1 CFHR4 C8B A1CF F5
C4BPB ALB SLC30A10 PAH ITIH4 CYP2C9 GLYCTK ITIH1 PLG CPN2 ABCB11 APCS ARG1 SLCO1B1 C8A PRAP1 HPX ABCG5 UPB1 MLXIPL SLC38A3 TTPA C8G RBP4 F13B
ADH6 FMO5 ABCC6 HAAO AOX1 APOC4-APOC2 CCL15 SERPINA4 TTC38 GOLT1A SERPIND1 ASGR2 ANGPTL3 PECR PON1 F12 ZNF511-PRAP1 AMBP FGA MTTP SLC38A4 PIPOX ITIH2 AGMO GCKR
SERPINF2 FTCD PKLR ASGR1 ABCG8 HJV MAT1A ABCC2 SEC16B CREB3L3 TFR2 F2 HGD MASP2 NR1H4 C5 HNF1A GC SLC2A2 ANG MST1 AGXT GJB1 F7 CFHR2

Gene list: CRYZL2P-SEC16B
